# positive regulation of cell cycle G2/M phase transition

Organism: Aspergillus nidulans FGSC A4
Source: Gene Ontology annotations
Aspect: biological process
Evidence codes: IEA electronic annotation

Any signaling pathway that activates or increases the activity of a cell cycle cyclin-dependent protein kinase to modulate the switch from G2 phase to M phase of the cell cycle.

Genes annotated directly (1):
- nimT (tyrosine protein phosphatase nimT): involved in, IEA

Further genes annotated to more specific terms (5):
ANIA_08751, pbsA, ANIA_04169, ANIA_05815, ANIA_01545

Identifier: GO:1902751
Synonyms: up regulation of cell cycle G2/M phase transition; up-regulation of cell cycle G2/M phase transition; upregulation of cell cycle G2/M phase transition
Parent terms: is a positive regulation of cell cycle phase transition; is a regulation of cell cycle G2/M phase transition
Regulates: positively regulates cell cycle G2/M phase transition
Child terms with annotated genes: positive regulation of G2/M transition of mitotic cell cycle (6); positive regulation of G2/MI transition of meiotic cell cycle (1)
